hydroxymethylglutaryl-CoA hydrolase activity
Gallus gallus, Gene Ontology annotations

Catalysis of the reaction: (S)-3-hydroxy-3-methylglutaryl-CoA + H2O = 3-hydroxy-3-methylglutarate + CoA + H+.

Identifier: GO:0047994
Parent terms: is a acyl-CoA hydrolase activity
Aspect: molecular function
Evidence codes: IEA electronic annotation

Genes annotated directly (1):
- ACOT8 (acyl-CoA thioesterase 8): enables, IEA
